Organism: Gallus gallus
Source: Gene Ontology annotations
Aspect: molecular function
Evidence codes: IBA biological aspect of ancestor; IEA electronic annotation

Genes annotated directly (1):
- ZDHHC14 (zinc finger DHHC-type containing 14): enables, IBA

Genes annotated directly: enables, IEA; IBA (13):
- LOC100858962 (palmitoyltransferase ZDHHC3-like)
- ZDHHC1 (zinc finger DHHC-type containing 1)
- ZDHHC12 (zinc finger DHHC-type containing 12)
- ZDHHC13 (zinc finger DHHC-type containing 13)
- ZDHHC15 (zinc finger DHHC-type containing 15)
- ZDHHC17 (zinc finger DHHC-type containing 17)
- ZDHHC18 (zinc finger, DHHC-type containing 18)
- ZDHHC2 (zinc finger DHHC-type containing 2)
- ZDHHC22 (zinc finger DHHC-type containing 22)
- ZDHHC23 (zinc finger DHHC-type containing 23)
- ZDHHC4 (zinc finger DHHC-type containing 4)
- ZDHHC7 (zinc finger DHHC-type containing 7)
- ZDHHC9 (zinc finger DHHC-type containing 9)

Genes annotated directly: enables, IEA (11):
- GLUL (glutamate-ammonia ligase)
- HHAT (hedgehog acyltransferase)
- YKT6 (YKT6 v-SNARE homolog (S. cerevisiae))
- ZCCHC4 (zinc finger CCHC-type containing 4)
- ZDHHC16 (zinc finger DHHC-type containing 16)
- ZDHHC20 (zinc finger DHHC-type containing 20)
- ZDHHC21 (zinc finger DHHC-type containing 21)
- ZDHHC3 (zinc finger DHHC-type containing 3)
- ZDHHC5 (zinc finger DHHC-type containing 5)
- ZDHHC6 (zinc finger DHHC-type containing 6)
- ZDHHC8 (zinc finger DHHC-type containing 8)

GO term: protein-cysteine S-palmitoyltransferase activity
Catalysis of the transfer of a palmitoyl (systematic name, hexadecanoyl) group to a sulfur atom on the cysteine of a protein molecule, in the reaction hexadecanoyl-CoA + L-cysteinyl-[protein] = CoA + S-hexadecanoyl-L-cysteinyl-[protein].
Identifier: GO:0019706
Parent terms: is a palmitoyltransferase activity; is a protein-cysteine S-acyltransferase activity
Child terms with annotated genes: Ras palmitoyltransferase activity (1)
